Thunnus albacares: curated Gene Ontology annotations
Source: UniProt-GOA
Evidence codes: ISS sequence or structural similarity

cytoplasm (cellular component, GO:0005737)
- ENO1 (Alpha-enolase): located in, ISS
- ENO3 (Beta-enolase): located in, ISS

mitochondrial matrix (cellular component, GO:0005759)
- cs (Citrate synthase, mitochondrial): located in, ISS

sarcoplasm (cellular component, GO:0016528)
- mb (Myoglobin): located in, ISS

carbohydrate metabolic process (biological process, GO:0005975)
- cs: involved in, ISS

removal of superoxide radicals (biological process, GO:0019430)
- mb: involved in, ISS

citrate synthase activity (molecular function, GO:0036440)
- cs: enables, ISS

fructose-bisphosphate aldolase activity (molecular function, GO:0004332)
- ALDOA (Fructose-bisphosphate aldolase A): enables, ISS

identical protein binding (molecular function, GO:0042802)
- cs: enables, ISS

nitrite reductase activity (molecular function, GO:0098809)
- mb: enables, ISS

oxygen carrier activity (molecular function, GO:0005344)
- mb: enables, ISS

peroxidase activity (molecular function, GO:0004601)
- mb: enables, ISS

phosphopyruvate hydratase activity (molecular function, GO:0004634)
- ENO1: enables, ISS
- ENO3: enables, ISS
